Relations of Homo sapiens GATA6 in curated interaction databases, through Pathway Commons

GATA6 interacts with CDK9 (BioGRID) [PMID 20081228]; CIC (BioGRID) [PMID 29844126]; CRIP2 (HPRD) [PMID 12530967]; EGLN3 (IntAct/BioGRID) [PMID 26972000]; EIF1AD (BioGRID) [PMID 33961781]; EP300 (BioGRID/HPRD) [PMID 10851229]; EWSR1 (BioGRID) [PMID 24999758]; FEV (IntAct/BioGRID) [PMID 35140242]; H4C1 (BioGRID) [PMID 30804502]; H4C11 (BioGRID) [PMID 30804502]; H4C12 (BioGRID) [PMID 30804502]; H4C13 (BioGRID) [PMID 30804502]; H4C14 (BioGRID) [PMID 30804502]; H4C15 (BioGRID) [PMID 30804502]; H4C16 (BioGRID) [PMID 30804502]; H4C2 (BioGRID) [PMID 30804502]; H4C3 (BioGRID) [PMID 30804502]; H4C4 (BioGRID) [PMID 30804502]; H4C5 (BioGRID) [PMID 30804502]; H4C6 (BioGRID) [PMID 30804502]; H4C8 (BioGRID) [PMID 30804502]; H4C9 (BioGRID) [PMID 30804502]; HHEX (HPRD) [PMID 15016828]; IDE (BioGRID) [PMID 33961781]; KLF13 (IntAct) [PMID 17053787].
GATA6 interacts with KLF2 (BioGRID) [PMID 11375995]; KPNA3 (IntAct/BioGRID) [PMID 21988832]; MED1 (HPRD) [PMID 11724781]; NKX2-1 (HPRD) [PMID 11733512]; OGT (BioGRID) [PMID 32994395]; PLEKHA4 (BioGRID) [PMID 31091453]; RBPJ (BioGRID) [PMID 36129980]; SLFN11 (BioGRID) [PMID 33536335]; SP1 (BioGRID) [PMID 14988427, 21076612]; TBX5 (BioGRID) [PMID 35182466]; USP44 (BioGRID) [PMID 32076268]; ZRANB1 (BioGRID) [PMID 35944360].